Organism: Sus scrofa
Source: Gene Ontology annotations
Aspect: biological process
Evidence codes: IEA electronic annotation; ISS sequence or structural similarity

Genes annotated directly (1):
- RPL11 (ribosomal protein L11): involved in, ISS

Genes annotated directly: involved in, IEA (10):
- KAT5 (lysine acetyltransferase 5)
- RPL23 (ribosomal protein L23)
- HEXIM1 (HEXIM P-TEFb complex subunit 1)
- RPS20 (ribosomal protein S20)
- PDCD5 (programmed cell death 5)
- RPL37 (ribosomal protein L37)
- CHD5 (chromodomain helicase DNA binding protein 5)
- SMARCA4 (SWI/SNF related, matrix associated, actin dependent regulator of chromatin, subfamily a, member 4)
- DVL2 (dishevelled segment polarity protein 2)
- PML (PML nuclear body scaffold)

Further genes annotated to more specific terms (12):
- ACRBP (acrosin binding protein)
- ATM (ATM serine/threonine kinase)
- ATR (ATR serine/threonine kinase)
- EEF1E1 (eukaryotic translation elongation factor 1 epsilon 1)
- MSX1 (msh homeobox 1)
- MYC (MYC proto-oncogene, bHLH transcription factor)
- PLA2R1 (phospholipase A2 receptor 1)
- RPL26 (ribosomal protein L26)
- SPRED1 (sprouty related EVH1 domain containing 1)
- SPRED2 (sprouty related EVH1 domain containing 2)
- TP53BP1 (tumor protein p53 binding protein 1)
- ZNHIT1 (zinc finger HIT-type containing 1)

GO term: positive regulation of signal transduction by p53 class mediator
Any process that activates or increases the frequency, rate or extent of signal transduction by p53 class mediator.
Identifier: GO:1901798
Synonyms: up regulation of signal transduction by p53 class mediator; up-regulation of signal transduction by p53 class mediator; upregulation of signal transduction by p53 class mediator
Parent terms: is a regulation of signal transduction by p53 class mediator; is a positive regulation of intracellular signal transduction
Regulates: positively regulates signal transduction by p53 class mediator
Child terms with annotated genes: positive regulation of DNA damage response, signal transduction by p53 class mediator (9); positive regulation of intrinsic apoptotic signaling pathway by p53 class mediator (4)
